# germline blastomere

Organism: Caenorhabditis elegans
Source: Alliance of Genome Resources curated wild-type expression

Embryonic cell that has the developmental potential to generate a germ cell.

Genes expressed here (4):
- ppm-1.D (PPM-type phosphatase domain-containing protein): (Nematoda Life Stage, in situ reporter) PMID:35171669
- meg-1 (Protein meg-1): (Nematoda Life Stage, expression assay) PMID:28576864
- chk-2 (Serine/threonine-protein kinase chk-2): (Nematoda Life Stage, in situ reporter) PMID:35171669
- vbh-1 (RNA helicase): (Nematoda Life Stage, immunohistochemistry) PMID:17868112; (Nematoda Life Stage, in situ reporter) PMID:17868112

Further genes annotated to more specific terms (62):
- act-1 (Actin-1)
- apx-1 (Anterior pharynx in excess protein 1;Delta-like protein;EGF-like domain-containing protein)
- B0495.7 (Putative endoplasmic reticulum metallopeptidase 1-A)
- bpl-1 (BPL/LPL catalytic domain-containing protein)
- chs-1 (Chitin synthase chs-1)
- cyb-3 (G2/mitotic-specific cyclin-B3)
- dnc-1 (Dynactin subunit 1;Dynein associated protein domain-containing protein)
- era-1 (Embryonic mRna (mRNA) Anterior)
- ftt-2 (14-3-3 domain-containing protein;14-3-3-like protein 2)
- gld-1 (Female germline-specific tumor suppressor gld-1)
- gpa-16 (Guanine nucleotide-binding protein alpha-16 subunit)
- gpd-2 (Glyceraldehyde-3-phosphate dehydrogenase 2)
- hcp-1 (HoloCentric chromosome binding Protein)
- heri-1 (Chromo domain-containing protein)
- hlh-2 (Helix-loop-helix protein hlh-2)
- inx-3 (Innexin-3)
- klp-16 (Kinesin motor domain-containing protein)
- lin-26 (Transcription factor lin-26)
- mbk-2 (Dual specificity tyrosine-phosphorylation-regulated kinase mbk-2)
- mes-1 (Protein mes-1)
- mes-3 (Polycomb protein mes-3)
- mex-1 (C3H1-type domain-containing protein)
- mex-3 (Growth-regulating factor;K Homology domain-containing protein)
- mip-1 (HTH OST-type domain-containing protein)
- mip-2 (HTH OST-type domain-containing protein)
- mom-2 (Protein mom-2)
- mrg-1 (Mortality factor related protein 1)
- neg-1 (Negative Effect on Gut development)
- nhr-2 (Nuclear hormone receptor family member nhr-2)
- nos-2 (Nanos-type domain-containing protein)
- nos-3 (Nanos-type domain-containing protein)
- oma-1 (CCCH-type zinc finger protein oma-1)
- oma-2 (CCCH-type zinc finger protein oma-2)
- ooc-3 (Chloride channel CLIC-like protein 1)
- ooc-5 (Torsin-like protein)
- pal-1 (Homeobox protein pal-1)
- par-1 (Serine/threonine-protein kinase par-1)
- par-2 (RING-type domain-containing protein)
- par-3 (PDZ domain-containing protein;Partitioning defective protein 3)
- par-6 (Partitioning defective protein 6)
- pgl-3 (Guanyl-specific ribonuclease pgl-3)
- pie-1 (Pharynx and intestine in excess protein 1)
- pkc-3 (Protein kinase C-like 3)
- plp-1 (Transcriptional activator plp-1)
- pos-1 (RNA-binding protein pos-1)
- scc-1 (Sister chromatid cohesion protein 1)
- sdz-33 (F-box associated domain-containing protein sdz-33)
- sdz-36 (SKN-1 Dependent Zygotic transcript)
- sdz-4 (F-box domain-containing protein)
- set-3 (SET domain-containing protein 3)
- skn-1 (BZIP domain-containing protein;Protein skinhead-1)
- sld-2 (Ribosome biogenesis protein NOP53)
- spn-4 (RRM domain-containing protein)
- sun-1 (Sun domain-containing protein 1)
- tln-1 (FERM domain-containing protein;I/LWEQ domain-containing protein;Talin central domain-containing protein)
- tres-1 (Treslin STD domain-containing protein)
- unc-40 (Netrin receptor unc-40)
- unc-59 (Septin)
- vha-6 (V-type proton ATPase 116 kDa subunit a 3)
- wago-4 (Argonaute protein wago-4)
- wrm-1 (Armadillo repeat-containing protein wrm-1)
- znfx-1 (NFX1-type zinc finger-containing protein 1 homolog)

Identifier: WBbt:0008448
Parent terms: is a embryonic cell
Child terms with annotated genes: Psub4 (31); P0 (30); Psub2 (37); Psub1 (47); Psub3 (35)
